glycine biosynthetic process
Xenopus tropicalis, Gene Ontology annotations

The chemical reactions and pathways resulting in the formation of glycine, aminoethanoic acid.

Identifier: GO:0006545
Synonyms: glycine anabolism; glycine biosynthesis; glycine formation; glycine synthesis
Parent terms: is a glycine metabolic process; is a serine family amino acid biosynthetic process; is a proteinogenic amino acid biosynthetic process
Aspect: biological process
Evidence codes: IBA biological aspect of ancestor

Genes annotated directly (3):
- agxt (alanine--glyoxylate and serine-- pyruvate aminotransferase): involved in, IBA
- shmt2 (serine hydroxymethyltransferase 2 (mitochondrial)): involved in, IBA
- shmt1 (serine hydroxymethyltransferase 1 (soluble)): involved in, IBA
